# UDP-glucuronate decarboxylase activity

Organism: Macaca mulatta
Source: Gene Ontology annotations
Aspect: molecular function
Evidence codes: IBA biological aspect of ancestor; IEA electronic annotation

Catalysis of the reaction: H+ + UDP-alpha-D-glucuronate = CO2 + UDP-alpha-D-xylose.

Genes annotated directly (1):
- UXS1 (UDP-glucuronate decarboxylase 1): enables, IEA; IBA

Identifier: GO:0048040
Synonyms: UDP-glucuronic acid decarboxylase activity
Parent terms: is a carboxy-lyase activity
